# aminoacyl-tRNA synthetase multienzyme complex

Organism: Drosophila melanogaster
Source: Gene Ontology annotations
Aspect: cellular component
Evidence codes: IBA biological aspect of ancestor; IDA direct assay; IEA electronic annotation; ISS sequence or structural similarity

A multienzyme complex found in all multicellular eukaryotes composed of eight proteins with aminoacyl-tRNA synthetase activities (abbreviated as: ArgRS, AspRS, GluProRS, GlnRS, IleRS, LeuRS, LysRS, MetRS where RS is the enzyme, preceded by the amino acid it uses as a substrate) as well as three non-synthetase proteins (p43, p38, and p18) with diverse functions. Several of these subunits are known dimers, so the total polypeptide count in the multisynthetase complex is at least fifteen. All of the enzymes in this assembly catalyze the same reaction, the covalent attachment of an amino acid to either the 2'- or 3'-hydroxyl of the 3'-terminal adenosine of tRNA, but using different substrates.

Genes annotated directly (11):
- AIMP1 (aaRS-interacting multifunctional protein 1): part of, ISS
- AIMP2 (aaRS-interacting multifunctional protein 2): part of, IEA; IBA
- AIMP3 (aaRS-interacting multifunctional protein 3): part of, IEA; ISS; IBA
- ArgRS (Arginyl-tRNA synthetase): part of, IDA PMID:8161568; IEA
- AspRS (Aspartyl-tRNA synthetase): part of, IDA PMID:8161568; IBA
- GlnRS (Glutaminyl-tRNA synthetase): part of, IDA PMID:8161568; IBA; IEA
- GluProRS (Glutamyl-prolyl-tRNA synthetase): part of, IDA PMID:8161568; IBA; IEA
- IleRS (Isoleucyl-tRNA synthetase): part of, IDA PMID:8161568
- LeuRS (Leucyl-tRNA synthetase): part of, IDA PMID:8161568
- LysRS (Lysyl-tRNA synthetase): part of, IDA PMID:8161568; IBA
- MetRS (Methionyl-tRNA synthetase): part of, IDA PMID:8161568; IBA; IEA

Identifier: GO:0017101
Synonyms: aminoacyl-tRNA synthetase complex; multisynthetase complex
Parent terms: is a intracellular protein-containing complex; is a catalytic complex
